# cellular response to ethanol

Organism: Drosophila melanogaster
Source: Gene Ontology annotations
Aspect: biological process
Evidence codes: IMP mutant phenotype

Any process that results in a change in state or activity of a cell (in terms of movement, secretion, enzyme production, gene expression, etc.) as a result of an ethanol stimulus.

Genes annotated directly (9):
- Akap200 (A kinase anchor protein 200): involved in, IMP PMID:29444420
- Cam (Calmodulin): involved in, IMP PMID:29444420
- Crz (Corazonin): involved in, IMP PMID:24489834
- CrzR (Corazonin receptor): involved in, IMP PMID:24489834
- Drat (Death resistor Adh domain containing target): involved in, IMP PMID:22539005
- Itpr (Inositol 1,4,5,-trisphosphate receptor): involved in, IMP PMID:29444420
- Pka-C1 (Protein kinase, cAMP-dependent, catalytic subunit 1): involved in, IMP PMID:29444420
- Pka-R2 (Protein kinase, cAMP-dependent, regulatory subunit type 2): involved in, IMP PMID:29444420
- slpr (slipper): involved in, IMP PMID:16451733

Identifier: GO:0071361
Parent terms: is a response to ethanol; is a cellular response to alcohol
